GO term: NADP+ biosynthetic process
Species: Sus scrofa
Database: Gene Ontology annotations
Description: The chemical reactions and pathways resulting in the formation of nicotinamide adenine dinucleotide phosphate (NADP+) from NAD+. NADP+ is a coenzyme that interconverts with its reduced form, NADPH, in many redox and biosynthetic reactions.
Identifier: GO:0006741
Synonyms: NADP (oxidized) biosynthesis; NADP (oxidized) biosynthetic process; NADP (reduced) biosynthesis; NADP (reduced) biosynthetic process; NADP anabolism; NADP biosynthesis
Parent terms: is a purine nucleotide biosynthetic process; is a NADP+ metabolic process; is a nicotinamide nucleotide biosynthetic process; is a NAD+ metabolic process
Aspect: biological process
Evidence codes: IBA biological aspect of ancestor; IEA electronic annotation

Genes annotated directly (3):
- NADK (NAD kinase): involved in, IBA; IEA
- NADK2 (NAD kinase 2, mitochondrial): involved in, IEA
- NMNAT2 (nicotinamide nucleotide adenylyltransferase 2): involved in, IEA
